Methyl accepting chemotaxis protein complex
Homo sapiens, Enrichr library Jensen COMPARTMENTS

Set type: proteins located in a subcellular compartment
Resource: http://compartments.jensenlab.org/

Genes (43):
ABCA12, ASZ1, ATIC, BMP7, BMP8B, BRSK1, CCL13, CCL2, CCL20, CCL23, CCL7, CCL8, CRIP3, CTRL, DCXR, EBF1, EEF1A1, FAM120C, FAM3B, FBLN7, FRZB, HAL, HAMP, HECA, HPR,
HRC, IL11, KLK4, LIN9, LMTK2, PCSK6, PPP3R1, PTGDR, RDH11, SMOX, SNRPA, SP7, TAAR1, TEP1, TGM1, TP53, VPS26C, XCL2
